Organism: Homo sapiens
Source: Harmonizome dataset Phosphosite Textmining Biological Term Annotations
Set type: biological term
Association: protein-biological term associations by occurrence of biological term in abstracts of publications describing phosphosite on protein
Measurement: association by text-mining

Genes (69):
- RPS6KA6 (ribosomal protein S6 kinase A6)
- MAPK3 (mitogen-activated protein kinase 3)
- AKT2 (AKT serine/threonine kinase 2)
- CACNB1 (calcium voltage-gated channel auxiliary subunit beta 1)
- STMN1 (stathmin 1)
- IL6ST (interleukin 6 cytokine family signal transducer)
- BRAF (B-Raf proto-oncogene, serine/threonine kinase)
- PRKAA2 (protein kinase AMP-activated catalytic subunit alpha 2)
- RUNX2 (RUNX family transcription factor 2)
- CLDN16 (claudin 16)
- IRS1 (insulin receptor substrate 1)
- CREB1 (cAMP responsive element binding protein 1)
- PRKAA1 (protein kinase AMP-activated catalytic subunit alpha 1)
- RPS6 (ribosomal protein S6)
- PRKCD (protein kinase C delta)
- ESR1 (estrogen receptor 1)
- EXOC7 (exocyst complex component 7)
- STAT3 (signal transducer and activator of transcription 3)
- RELA (RELA proto-oncogene, NF-kB subunit)
- SREBF2 (sterol regulatory element binding transcription factor 2)
- RPS6KA5 (ribosomal protein S6 kinase A5)
- ZC3HC1 (zinc finger C3HC-type containing 1)
- GSK3A (glycogen synthase kinase 3 alpha)
- MAPK7 (mitogen-activated protein kinase 7)
- AKT1 (AKT serine/threonine kinase 1)
- NOS3 (nitric oxide synthase 3)
- GATA4 (GATA binding protein 4)
- FLNA (filamin A)
- EGFR (epidermal growth factor receptor)
- EIF2B5 (eukaryotic translation initiation factor 2B subunit epsilon)
- PTK2 (protein tyrosine kinase 2)
- NOX5 (NADPH oxidase 5)
- PLA2G4A (phospholipase A2 group IVA)
- CDKN1B (cyclin dependent kinase inhibitor 1B)
- SCNN1B (sodium channel epithelial 1 subunit beta)
- SRC (SRC proto-oncogene, non-receptor tyrosine kinase)
- RAF1 (Raf-1 proto-oncogene, serine/threonine kinase)
- TH (tyrosine hydroxylase)
- CCNB1 (cyclin B1)
- TP53 (tumor protein p53)
- PRDX6 (peroxiredoxin 6)
- CDK2 (cyclin dependent kinase 2)
- PGR (progesterone receptor)
- FLT3 (fms related receptor tyrosine kinase 3)
- RPS6KA1 (ribosomal protein S6 kinase A1)
- GORASP2 (golgi reassembly stacking protein 2)
- SLC9A1 (solute carrier family 9 member A1)
- MAPK1 (mitogen-activated protein kinase 1)
- KCND2 (potassium voltage-gated channel subfamily D member 2)
- GAB1 (GRB2 associated binding protein 1)
- RPS6KB1 (ribosomal protein S6 kinase B1)
- JAK2 (Janus kinase 2)
- CACNA1B (calcium voltage-gated channel subunit alpha1 B)
- MAP2K1 (mitogen-activated protein kinase kinase 1)
- CALD1 (caldesmon 1)
- BAD (BCL2 associated agonist of cell death)
- MAPK14 (mitogen-activated protein kinase 14)
- RB1 (RB transcriptional corepressor 1)
- NTRK1 (neurotrophic receptor tyrosine kinase 1)
- NFKBIA (NFKB inhibitor alpha)
- RPS6KB2 (ribosomal protein S6 kinase B2)
- ATP1A1 (ATPase Na+/K+ transporting subunit alpha 1)
- GSK3B (glycogen synthase kinase 3 beta)
- EEF2 (eukaryotic translation elongation factor 2)
- FOS (Fos proto-oncogene, AP-1 transcription factor subunit)
- JUN (Jun proto-oncogene, AP-1 transcription factor subunit)
- SREBF1 (sterol regulatory element binding transcription factor 1)
- NR1I3 (nuclear receptor subfamily 1 group I member 3)
- PDPK1 (3-phosphoinositide dependent protein kinase 1)

Set: butadienes
